neutral L-amino acid transmembrane transporter activity
Canis lupus familiaris, Gene Ontology annotations

Enables the transfer of neutral L-amino acids from one side of a membrane to the other. Neutral amino acids have side chains with no charge at pH 7.3.

Identifier: GO:0015175
Synonyms: neutral amino acid transmembrane transporter activity
Parent terms: is a amino acid transmembrane transporter activity
Child terms with annotated genes: 3-sulfino-L-alanine: proton, glutamate antiporter activity (1); beta-alanine transmembrane transporter activity (2); neutral L-amino acid:sodium symporter activity (5); L-asparagine transmembrane transporter activity (3); L-glutamine transmembrane transporter activity (8); glycine transmembrane transporter activity (7); L-isoleucine transmembrane transporter activity (1); L-leucine transmembrane transporter activity (5); L-proline transmembrane transporter activity (6); L-threonine transmembrane transporter activity (1); alanine transmembrane transporter activity (12); L-cysteine transmembrane transporter activity (2); neutral L-amino acid:sodium:chloride symporter activity (1); broad specificity neutral L-amino acid:basic L-amino acid antiporter activity (1)
Aspect: molecular function
Evidence codes: IBA biological aspect of ancestor; IEA electronic annotation

Genes annotated directly: enables, IBA; IEA (9):
SLC1A5, SLC1A6, SLC1A7, SLC43A2, SLC6A19, SLC7A10, SLC7A5, SLC7A8, SLC7A9

Genes annotated directly: enables, IEA (9):
SLC43A1, SLC1A1, SLC6A18, SLC1A4, SLC1A3, SLC6A20, SLC38A2, SLC3A2, SLC1A2

Further genes annotated to more specific terms (20):
MFSD12, SFXN1, SLC25A12, SLC25A38, SLC32A1, SLC36A1, SLC36A2, SLC36A4, SLC38A1, SLC38A3, SLC38A4, SLC38A5, SLC38A6, SLC38A7, SLC38A9, SLC6A14, SLC6A15, SLC6A5, SLC6A6, SLC6A7
